GI1
Homo sapiens, Harmonizome dataset CCLE Cell Line Gene Mutation Profiles

A immortal human brain-derived cell line cell that has the characteristics: Human glioma separated from gliosarcoma. (Cell Line Ontology, CLO_0050634)

Set type: cell line
Association: gene-cell line associations by mutation of gene in cell line
Measurement: gene mutation by hybrid capture sequencing

Genes (107):
- AAK1 (AP2 associated kinase 1)
- ABI1 (abl interactor 1)
- ADAM28 (ADAM metallopeptidase domain 28)
- ADGRB3 (adhesion G protein-coupled receptor B3)
- AKAP12 (A-kinase anchoring protein 12)
- ALS2 (alsin Rho guanine nucleotide exchange factor ALS2)
- ASPH (aspartate beta-hydroxylase)
- ATR (ATR checkpoint kinase)
- AURKC (aurora kinase C)
- CACNB2 (calcium voltage-gated channel auxiliary subunit beta 2)
- CARD10 (caspase recruitment domain family member 10)
- CCDC170 (coiled-coil domain containing 170)
- CCL5 (C-C motif chemokine ligand 5)
- CHRNA5 (cholinergic receptor nicotinic alpha 5 subunit)
- CLTCL1 (clathrin heavy chain like 1)
- CPAMD8 (C3 and PZP like alpha-2-macroglobulin domain containing 8)
- CREB3L2 (cAMP responsive element binding protein 3 like 2)
- CREBBP (CREB binding lysine acetyltransferase)
- CTBP2 (C-terminal binding protein 2)
- CTNNB1 (catenin beta 1)
- DACH1 (dachshund family transcription factor 1)
- DNAH8 (dynein axonemal heavy chain 8)
- DPYD (dihydropyrimidine dehydrogenase)
- DYRK1A (dual specificity tyrosine phosphorylation regulated kinase 1A)
- EDN1 (endothelin 1)
- EDNRA (endothelin receptor type A)
- ELL (elongation factor for RNA polymerase II)
- EPHA6 (EPH receptor A6)
- EPHA7 (EPH receptor A7)
- EPHB4 (EPH receptor B4)
- ETV1 (ETS variant transcription factor 1)
- FANCD2 (FA complementation group D2)
- FANCM (FA complementation group M)
- FN1 (fibronectin 1)
- FUS (FUS DNA/RNA binding protein)
- GRIA3 (glutamate ionotropic receptor AMPA type subunit 3)
- GUCY2C (guanylate cyclase 2C)
- HERC2 (HECT and RLD domain containing E3 ubiquitin protein ligase 2)
- HNF1A (HNF1 homeobox A)
- IL1RAP (interleukin 1 receptor accessory protein)
- ILK (integrin linked kinase)
- ITPR2 (inositol 1,4,5-trisphosphate receptor type 2)
- JAG2 (jagged canonical Notch ligand 2)
- JAK3 (Janus kinase 3)
- KDSR (3-ketodihydrosphingosine reductase)
- KLK7 (kallikrein related peptidase 7)
- LMTK2 (lemur tail kinase 2)
- MAML2 (mastermind like transcriptional coactivator 2)
- MAML3 (mastermind like transcriptional coactivator 3)
- MAP2K1 (mitogen-activated protein kinase kinase 1)
- MAP3K1 (mitogen-activated protein kinase kinase kinase 1)
- MAP3K14 (mitogen-activated protein kinase kinase kinase 14)
- MAP3K20 (mitogen-activated protein kinase kinase kinase 20)
- MAP3K21 (mitogen-activated protein kinase kinase kinase 21)
- MAST1 (microtubule associated serine/threonine kinase 1)
- MAST4 (microtubule associated serine/threonine kinase family member 4)
- MCM3AP-AS1 (MCM3AP antisense RNA 1)
- MDM4 (MDM4 regulator of p53)
- MYLK (myosin light chain kinase)
- NCAM1 (neural cell adhesion molecule 1)
- NEK11 (NIMA related kinase 11)
- NEK3 (NIMA related kinase 3)
- NFKB1 (nuclear factor kappa B subunit 1)
- NIPBL (NIPBL cohesin loading factor)
- NPAT (nuclear protein, coactivator of histone transcription)
- NPM1 (nucleophosmin 1)
- NPR1 (natriuretic peptide receptor 1)
- NR1H2 (nuclear receptor subfamily 1 group H member 2)
- NUP214 (nucleoporin 214)
- PAX3 (paired box 3)
- PDGFB (platelet derived growth factor subunit B)
- PDK4 (pyruvate dehydrogenase kinase 4)
- PHIP (PHIP subunit of CUL4-Ring ligase complex)
- PIK3C2G (phosphatidylinositol-4-phosphate 3-kinase catalytic subunit type 2 gamma)
- PKHD1 (PKHD1 ciliary IPT domain containing fibrocystin/polyductin)
- PLCG2 (phospholipase C gamma 2)
- PLD1 (phospholipase D1)
- PPP1R3A (protein phosphatase 1 regulatory subunit 3A)
- PRKCB (protein kinase C beta)
- PRKCQ (protein kinase C theta)
- PRKDC (protein kinase, DNA-activated, catalytic subunit)
- PXK (PX domain containing serine/threonine kinase like)
- RALBP1 (ralA binding protein 1)
- RB1 (RB transcriptional corepressor 1)
- RECQL4 (RecQ like helicase 4)
- RPS6KL1 (ribosomal protein S6 kinase like 1)
- SLC22A15 (solute carrier family 22 member 15)
- SS18 (SS18 subunit of BAF chromatin remodeling complex)
- STAT5A (signal transducer and activator of transcription 5A)
- STK25 (serine/threonine kinase 25)
- STK31 (serine/threonine kinase 31)
- TBCK (TBC1 domain containing kinase)
- TENM1 (teneurin transmembrane protein 1)
- TGFB2 (transforming growth factor beta 2)
- THBS3 (thrombospondin 3)
- TLK1 (tousled like kinase 1)
- TMEM123 (transmembrane protein 123)
- TNFRSF13C (TNF receptor superfamily member 13C)
- TP53 (tumor protein p53)
- TP63 (tumor protein p63)
- TRPS1 (transcriptional repressor GATA binding 1)
- TTN (titin)
- ULK1 (unc-51 like autophagy activating kinase 1)
- VEGFC (vascular endothelial growth factor C)
- WNK2 (WNK lysine deficient protein kinase 2)
- WRN (WRN RecQ like helicase)
- ZNF423 (zinc finger protein 423)
